negative regulation of inflammatory response to antigenic stimulus (GO:0002862)
Homo sapiens, miEAA, GO Annotations mature

microRNAs (4):
- hsa-miR-6869-5p
- hsa-miR-19b-3p
- hsa-miR-105-5p
- hsa-miR-19a-3p
